microRNA set: HES5
Species: Homo sapiens
Database: miEAA, TransmiR Transcription factors precursor

microRNAs (1):
hsa-mir-342
